Prostatic Neoplasms, Castration-Resistant
Homo sapiens, Enrichr library GeDiPNet 2023

Set type: genes associated with a disease
Resource: http://gedipnet.bicnirrh.res.in/

Genes (9):
KDM1A, CD46, ASF1B, AR, CENPK, TRIM24, ZNF217, AKR1C3, ZNF367
